Pathway: Formation of ATP by chemiosmotic coupling
Species: Rattus norvegicus
Database: Reactome, Enrichment Map gene sets
Identifier: 10184541
Note: members projected from human orthologs

Genes (19):
Atp5f1a, Atp5f1b, Atp5f1c, Atp5f1d, Atp5f1e, Atp5mc1, Atp5mc2, Atp5mc3, Atp5me, Atp5mf, Atp5mg, Atp5mk, Atp5pb, Atp5pd, Atp5pf, Atp5po, Dmac2l, mt-Atp6, mt-Atp8
